# GMP reductase activity (GO:0003920)

Organism: Homo sapiens
Source: miEAA, GO Annotations indirect mature

microRNAs (45):
hsa-miR-106b-3p, hsa-miR-124-3p, hsa-miR-1285-3p, hsa-miR-1915-5p, hsa-miR-193b-3p, hsa-miR-196a-3p, hsa-miR-210-5p, hsa-miR-3183, hsa-miR-3187-5p, hsa-miR-3909, hsa-miR-4252, hsa-miR-4722-3p, hsa-miR-4723-3p, hsa-miR-4749-3p, hsa-miR-4793-3p, hsa-miR-502-5p, hsa-miR-508-5p, hsa-miR-5189-5p, hsa-miR-5193, hsa-miR-548ae-3p, hsa-miR-548ah-3p, hsa-miR-548aj-3p, hsa-miR-548am-3p, hsa-miR-548aq-3p, hsa-miR-548j-3p,
hsa-miR-548x-3p, hsa-miR-612, hsa-miR-6512-3p, hsa-miR-660-3p, hsa-miR-661, hsa-miR-6720-5p, hsa-miR-6727-3p, hsa-miR-6747-3p, hsa-miR-6760-3p, hsa-miR-6769b-3p, hsa-miR-6841-3p, hsa-miR-6845-3p, hsa-miR-6849-3p, hsa-miR-6852-3p, hsa-miR-6860, hsa-miR-7111-3p, hsa-miR-766-3p, hsa-miR-7703, hsa-miR-939-3p, hsa-miR-98-5p
